Organism: Mus musculus
Source: Enrichr library MGI Mammalian Phenotype Level 4 2024
Set type: genes associated with a phenotype
Resource: http://www.informatics.jax.org/

Genes (41):
- Adap1 (ArfGAP with dual PH domains 1)
- Asb2 (ankyrin repeat and SOCS box-containing 2)
- Bach2 (BTB and CNC homology, basic leucine zipper transcription factor 2)
- Bcl2l11 (BCL2 like 11)
- Cd38 (CD38 antigen)
- Crx (cone-rod homeobox)
- Cxcr4 (C-X-C motif chemokine receptor 4)
- Dock2 (dedicator of cyto-kinesis 2)
- E2f4 (E2F transcription factor 4)
- Fas (Fas cell surface death receptor)
- Foxo3 (forkhead box O3)
- Galnt18 (polypeptide N-acetylgalactosaminyltransferase 18)
- Hdac4 (histone deacetylase 4)
- HLA-A
- Il18 (interleukin 18)
- Inpp5d (inositol polyphosphate-5-phosphatase D)
- Kctd9 (potassium channel tetramerisation domain containing 9)
- Lcp2 (lymphocyte cytosolic protein 2)
- Lig4 (ligase IV, DNA, ATP-dependent)
- P2rx5 (purinergic receptor P2X, ligand-gated ion channel, 5)
- Prkcd (protein kinase C, delta)
- Prkdc (protein kinase, DNA activated, catalytic polypeptide)
- Ptprc (protein tyrosine phosphatase receptor type C)
- Rag1 (recombination activating 1)
- Rasgrp1 (RAS guanyl releasing protein 1)
- Rhoh (ras homolog family member H)
- Rras2 (RAS oncogene related 2)
- Secisbp2 (SECIS binding protein 2)
- Setx (senataxin)
- Sik3 (SIK family kinase 3)
- Sms (spermine synthase)
- Spns2 (SPNS lysolipid transporter 2, sphingosine-1-phosphate)
- Stk4 (serine/threonine kinase 4)
- Tbx21 (T-box 21)
- TNFRSF10A
- Tnfrsf1a (tumor necrosis factor receptor superfamily, member 1a)
- Tnfsf12 (tumor necrosis factor (ligand) superfamily, member 12)
- Tnfsf15 (tumor necrosis factor (ligand) superfamily, member 15)
- Tspo (translocator protein)
- Uhrf1 (ubiquitin-like, containing PHD and RING finger domains, 1)
- Xpa (xeroderma pigmentosum, complementation group A)

Set: Increased NK Cell Number MP:0008044
